# RP4-660H19.1

Organism: Homo sapiens
Source: miEAA, NPInter mature

microRNAs (1):
- hsa-miR-106a-3p
